histone deacetylase activity, NAD-dependent
Aspergillus nidulans FGSC A4, Gene Ontology annotations

Catalysis of the reaction: N(6)-acetyl-L-lysyl-[histone] + NAD+ + H2O = L-lysyl-[protein] + 2''-O-acetyl-ADP-D-ribose + nicotinamide. This reaction transfers an acetyl group from a histone to NAD, producing nicotinamide.

Identifier: GO:0017136
Synonyms: NAD-dependent histone deacetylase activity; NAD-dependent histone lysine deacetylase activity
Parent terms: is a histone deacetylase activity; is a NAD-dependent protein lysine deacetylase activity
Child terms with annotated genes: histone H3K14 deacetylase activity, NAD-dependent (1); histone H3K9 deacetylase activity, NAD-dependent (1); histone H4K16 deacetylase activity, NAD-dependent (1); histone H3K4 deacetylase activity, NAD-dependent (1)
Aspect: molecular function
Evidence codes: IBA biological aspect of ancestor; IEA electronic annotation

Genes annotated directly (4):
- AN11873: enables, IBA
- AN1226: enables, IBA
- ANIA_01782 (SIR2 family NAD-dependent protein deacylase): enables, IBA
- AN7461: enables, IBA; IEA

Further genes annotated to more specific terms (1):
- AN10449
